TGLC15
Homo sapiens, LncTarD

Positively regulated targets (1):
- SOX4 (SRY-box transcription factor 4): Hepatocellular carcinoma, protien stability, cancer progression(+); PMID 31495979
